# GOBP_GLOMERULAR_EPITHELIAL_CELL_DIFFERENTIATION

Organism: Mus musculus
Source: MSigDB 2026.2.Mm, GO biological process

glomerular epithelial cell differentiation

Members (25):
Ampd2 Asxl1 Basp1 Cd24a Cd2ap Edn1 Ednra Ext1 Foxc2 Foxj1 Hs3st3a1 Hs3st3b1 Iqgap1 Jag1 Klf15 Lamb2 Magi2 Myo1e Notch2 Nphs1 Nphs2 Podxl Prom1 Ptpro Wt1

Exact source: GO:0072311
